Organism: Homo sapiens
Source: Harmonizome dataset Pathway Commons Protein-Protein Interactions
Set type: interacting protein
Association: protein-protein associations from low-throughput or high-throughput protein-protein interaction data
Measurement: association by data aggregation

Genes (844):
SLC30A9, TJP2, SELENBP1, SFXN4, TIMMDC1, SMAD2, CHMP1A, NCAPG, HLA-B, SNX5, DNM2, IFIT5, EPB41L5, GM2A, RPS6KA3, GBA1, PPT1, IFIT3, PSEN1, MAP3K1, DGKK, SLC25A33, COPB1, RAB3GAP1, KIF11,
PRKAB1, RAB3A, RAB10, WLS, OSBPL3, CUX1, DHX15, CEP55, ATP6V1H, NKIRAS2, LGR5, COX5A, PSMD2, MON2, ILK, CAB39, NEK9, SNX3, WASHC2A, GOLPH3L, COX15, COPE, CACYBP, OSBPL11, RAB23,
MAPK8IP3, PIK3R4, PTPN1, GOLGA7, PLA2G4B, TSG101, STK38, RFC4, PRPF6, COMMD3, RRAS2, ANXA2, AGK, PPP1R9B, KLC4, PPP2CA, ATP6V1B2, PDCD6IP, ANXA11, CDC37, PRKAG1, URGCP, AFAP1, VPS36, STARD5,
FLNA, CSNK2A2, SEC61B, PRKCD, MOSPD2, XPOT, ATG5, PTK2B, TAGLN2, APPL2, SCFD2, TTI1, EPS8, YKT6, STX12, TRIM28, NEDD1, CHMP5, ATP5PB, PSEN2, RAB19, VPS35, CDK4, ARL5A, RAB9A,
ADNP, ABR, A2M, FHL2, VAC14, VAPA, WASHC4, TRAF6, TELO2, TNFAIP8, SNF8, LIN7C, ATP5F1A, NDUFC2, APOE, PI4K2A, GNAI3, MYC, PDCD4, RAB20, XPO7, KIFC1, VDAC2, MAP2K2, PPP5C,
CISD2, SIGMAR1, CDC42BPG, FNBP1L, COPB2, TBC1D4, KIF2A, PLEK2, GIGYF2, RIMS1, VPS29, ATP6V0C, RINT1, SEC31A, SMAD1, MAPK7, PIN1, MAPK8, SNPH, LANCL1, CENPV, LRCH4, AP2M1, YIF1A, KNTC1,
SEC61G, AP1S1, EXOC4, ZFPL1, ANKRD11, BLOC1S4, LGMN, ATM, SSBP1, SEPTIN14, EXOC1, MVB12A, WDFY3, OPA1, EPS8L3, LYN, ARHGAP17, STXBP2, ARHGAP18, ROCK1, TMED10, FARSA, TRIM59, RIN1, COX11,
MAX, EXOC8, AP3M1, CAMK2D, RPS27L, MYO7B, TTC19, VPS39, VAMP3, VPS26A, NCSTN, TUBGCP2, ZW10, RMND1, SEPTIN7, NUP50, VPS16, CSNK1D, SMC4, UBA52, RACGAP1, TAOK3, ARF4, NSMCE3, DST,
STK39, CYP2C9, GNA11, MAVS, USH1C, RAB6A, PLEKHH1, FRMPD3, ZWINT, VPS33B, RRAS, CDC23, ABCB10, SNX12, REPS1, P3H1, AP3B1, ACAP2, ERGIC3, OSBP, HIP1, NIBAN2, RABL6, CDYL, TMEM177,
DCTN2, RAB5A, NF1, RAP1GDS1, BCCIP, TXLNA, IRF9, RAB35, TM9SF1, EIF2B5, IPCEF1, SRP9, ARF6, RB1, LRP10, KLC2, SLC25A12, MAP1S, SYNJ2BP, TXN, RSF1, OSBPL10, VPS18, PPP1CB, CHD3,
IQGAP3, GRTP1, PHB2, EXOC7, PIK3C2B, CTNNB1, HLA-C, RAB1A, TCF12, SETDB1, RHOT1, SFT2D3, RAB13, OCIAD2, RANBP1, RPS6KA1, ARCN1, ATP6V0D1, HCFC1, EPB41L2, CPNE3, RAC1, GSK3B, ANXA4, CHCHD3,
SHD, GALC, SMIM20, AIDA, WASL, HOOK1, MOB1B, SYNE2, GANAB, RAB1B, SURF1, RAPGEF4, USO1, PLEKHA1, TPX2, VIPAS39, VPS11, PHB1, BLMH, AP2A2, BAIAP2, KIF4A, MYOF, VPS33A, PRKAA1,
SSR1, COG5, NEU1, BCAP29, NAAA, LAMP1, PGAM5, VTI1A, CALR, RAB17, DYNC1I2, COG4, STAT5B, EXOC3, RASL11A, RAB8A, PLEKHA7, CSNK1A1, CHMP1B, ANXA1, ADAM10, SNX9, SEPTIN2, RUNX1, TBC1D1,
RAN, SNAP29, ACTC1, VTA1, RNF130, RBX1, STAT6, TLN1, RUFY1, TEC, SNX7, CMC1, SCARB2, DOCK5, TLN2, PTPN9, CNPY3, PDS5A, RPS6KA4, HOOK2, PKN2, MARK2, BLOC1S6, SACM1L, NRAS,
IQGAP2, SYK, ATR, COG3, PCTP, DYNLRB1, SCAMP2, RSU1, CPNE1, ARL6IP1, ANKFY1, CYC1, NSF, ARL1, PHLDA2, TMED1, PDS5B, STX18, CADPS2, CTPS1, BAZ1B, ARL8B, DNMBP, SEL1L, ATP6V1C2,
VPS37B, HAUS1, ARAP3, LEMD3, CASK, RAB3GAP2, SNX13, STX16, GTPBP1, SH3GL2, PPP2R2A, KIF20B, ATP5PD, IKBKB, CDK5, USP9X, RBPJ, RAD23A, AHNAK, RHOG, EIF2B2, RABL3, NEK6, SFXN1, PPM1A,
SNX14, IGF2BP3, FOXP1, RAB7A, SNX4, ATP6V1E1, AP2B1, DIAPH1, COX16, AP2A1, RPS6KA5, PITPNB, ANXA6, TBC1D9B, PAXIP1, RAP2B, FGD3, STX17, RAP1A, MAPRE1, RHOF, ANXA3, NAPG, ERLIN2, IST1,
EIF2B4, CCDC50, DOP1B, WDFY1, DNAJB12, EXPH5, PDZD8, CLPB, JAK1, SLC25A3, MAPK3, RHOT2, GAA, DYNC1LI2, CKAP4, NF2, SNX6, FOSL1, ANAPC7, ERGIC1, ADRM1, DIDO1, SNAP23, SNTB2, RNF32,
SNX17, UCHL3, LRBA, STXBP3, ATP5F1C, CPLX1, RABEP1, LMNA, CDC42, LMO7, CHMP6, GPRC5A, MAPK14, TMEM223, AKT1S1, PCYOX1, GOLPH3, HTT, GOPC, ATG7, LSG1, VRK1, VAMP8, STX7, RANGAP1,
DTNBP1, SEC22B, AP3D1, TP53, COPG1, PSAP, TF, SH3GLB1, PLIN3, BLOC1S2, ASPSCR1, SH2D3A, PACSIN2, ANXA5, SNX1, NDUFAF1, CAVIN1, TJP1, HSPA1B, CHP1, ULK3, SDF4, DYNLL1, DNAJB11, PDLIM7,
MRPL53, NUDC, SEC23A, ARAP1, PLS1, TRIM21, BLOC1S1, MVP, TGFBRAP1, STAT1, SMC3, CLTC, VDAC3, PLEKHA5, OXSR1, SEC61A1, PLEKHF2, PRAF2, RDH13, PNKD, CKAP5, RHOA, GRIPAP1, MAP2K4, GRB2,
VPS45, ARF1, CHEK1, GBF1, DUSP3, ERBB3, USE1, ZWILCH, MAPK13, TRIM24, BCAP31, TRAPPC4, CFL1, EHD4, FLOT1, SNX2, NABP2, TIMM21, COA1, EHD1, ATP5MG, RAB11B, CHMP2A, FGD4, CDC42BPB,
CDK11A, SPTBN1, ADIPOR1, EXOC2, TUBA4A, ERLIN1, RABL2A, VPS28, FERMT1, PTP4A1, NDUFS2, NRBP1, MCM2, ARL15, SMC2, SFT2D2, PHLDA3, ABI1, TSN, CCND1, TRRAP, HAX1, ELAVL3, TKT, PMF1,
ARHGEF26, NRF1, CDIPT, PLEKHG3, DOCK6, QPCTL, SMTN, AP1G1, PLEC, STOML2, TAP1, FIG4, ANXA7, EXOC6, MAD2L1, CAVIN3, LOXL4, EIF2B1, SCAMP1, PICK1, XPO4, STAG1, SEPTIN8, TRAPPC5, STX5,
VPS25, PPP1R7, SWAP70, PPP4R3A, SMC1A, SEPTIN9, FBXW4, RCN1, STRN4, RALA, TOM1, STAT5A, ARL2, MTOR, UNC93B1, CYP2C8, TFRC, ACTN4, BIN1, CLCN7, CYP2C18, PLEKHA2, ILKAP, HGS, BLOC1S5,
VPS52, VDAC1, PHLDB2, EEF1G, ATP6V1G1, HSPB1, RABAC1, RAB18, RIF1, ATP6V1A, APP, ERC1, GADD45GIP1, SCAMP4, ERGIC2, PTK2, PRKAR2A, KIF5B, ATP5F1B, SH3BP4, RAB2A, NDUFAF3, LONP1, ATP5F1D, SPC25,
COX4I1, RARS1, ARFRP1, YBX1, EPHB2, GNAI2, GLYR1, DCTN3, WASHC5, ZFYVE1, CIB1, ATG3, RBMS2, CHUK, TFAM, OMA1, LGALS1, ARAF, TNK1, GNAQ, RAB43, PRKDC, FN1, STARD7, RHEB,
SNX27, VAMP7, UHRF1, SAR1A, CALM1, COA3, ERBIN, KLC1, RPL13, MYO6, ITPK1, STX3, DNAJB1, SEPTIN11, PLA2G4A, PTPN6, EPHA2, CTSA, ARFGEF2, EXOSC1, SGK3, AKAP8, ASAH1, SCFD1, FLNB,
RIC8A, MAPKAPK3, RAB25, DDX17, DGKQ, CANX, OSBPL8, SDF2L1, EIF2D, ATP6V1C1, GOLIM4, VAPB, USP8, PDCD6, ACAD9, SCYL1, DNM1L, SH3BP1, IQGAP1, ETV3, NONO, CDC42SE2, SLC25A11, TXLNG, HIP1R,
EPS8L2, ELMO3, DOCK1, PPP2R1B, STEAP3, TBC1D15, EIF2B3, PITPNA, NUP93, TAOK1, BNIP1, SNX15, KHDRBS1, SEPTIN10, BET1, SHB, VASP, TBC1D10B, LAMTOR3, PITPNM1, PPM1B, WASF2, DYNC1LI1, COX14, HAUS3,
NAGLU, ARHGEF2, GNB1, RAB33B, RTN3, SPECC1L, SNX8, SMAD4, CDK1, EGFR, VPS4A, WASH2P, GNAI1, PRDX2, ACSF2, CNN2, KIF1A, GOLT1B, EXOC5, TBC1D17, ACOT11, SCAMP3, STAMBPL1, RANBP17, GOSR2,
ANXA9, CLTA, RAB5C, ARHGEF1, SCP2, ARHGAP8, ARHGAP1, SH3GLB2, VAV2, AP1M2, STX4, COX6C, SERPINH1, EP400, MAPKAPK2, GOSR1, FLII, ARHGEF10L, TAP2, RAB5B, CTNND1, MAP2K3, LAMP2, MAST1, IMMT,
SNAPIN, CLN5, DYNC1H1, CDC5L, GDI2, NAPA, ARFGEF1, ARHGAP35, CBFB, RAB14, MAPK1, ATP6V1D, SKP1, GNAS, ARL8A, VPS4B, COPZ1, CLASP2, RAB21, MZT2B, GAPVD1, MYH9, PIK3R1, BAZ1A, GCDH,
SMURF1, AP3S1, ATP5MF, CHD4, ATP5PO, STAM, STARD10, STAT3, ACTG1, TRAPPC3, VPS51, RALB, PPP1CA, RACK1, TSC1, FBXL12, TP53BP2, TMEM70, FOXRED1

Gene set: ECSIT
ECSIT signalling integrator.  (NCBI Entrez Gene Database, 51295)
Link: http://www.ncbi.nlm.nih.gov/gene/51295
